sterol transport
Homo sapiens, Gene Ontology annotations

The directed movement of sterols into, out of or within a cell, or between cells, by means of some agent such as a transporter or pore. Sterols are steroids with one or more hydroxyl groups and a hydrocarbon side-chain in the molecule.

Identifier: GO:0015918
Parent terms: is a lipid transport; is a organic hydroxy compound transport
Child terms with annotated genes: cholesterol transport (68); intracellular sterol transport (32); sterol transmembrane transport (1)
Aspect: biological process
Evidence codes: IBA biological aspect of ancestor; IDA direct assay; IEA electronic annotation; ISS sequence or structural similarity

Genes annotated directly (6):
- ABCG5 (ATP binding cassette subfamily G member 5): involved in, ISS; IEA
- ABCG8 (ATP binding cassette subfamily G member 8): involved in, ISS
- NPC1 (NPC intracellular cholesterol transporter 1): involved in, IBA
- NPC1L1 (NPC1 like intracellular cholesterol transporter 1): involved in, IBA
- OSBP (oxysterol binding protein): involved in, IDA PMID:24209621
- VAPA (VAMP associated protein A): involved in, IDA PMID:24209621

Genes annotated directly: involved in, IEA (11):
- OSBPL6 (oxysterol binding protein like 6)
- MTTP (microsomal triglyceride transfer protein)
- STAR (steroidogenic acute regulatory protein)
- OSBPL3 (oxysterol binding protein like 3)
- OSBPL9 (oxysterol binding protein like 9)
- SCP2 (sterol carrier protein 2)
- NPC2 (NPC intracellular cholesterol transporter 2)
- ABCG4 (ATP binding cassette subfamily G member 4)
- TSPO (translocator protein)
- OSBPL7 (oxysterol binding protein like 7)
- PLTP (phospholipid transfer protein)

Complexes and other annotated entities (1):
- VAPA-OSBP complex: involved in, IDA PMID:24209621

Further genes annotated to more specific terms (59):
VPS4A, SERAC1, STX12, STARD3NL, TSPO2, PIP4K2A, APOC2, ABCA7, APOB, TPCN2, APOA4, ABCA8, OSBPL1A, GRAMD1B, TSKU, RELCH, ARV1, VPS54, STARD3, APOE, APOA2, CLU, SOAT2, OSBPL2, ABCA5,
CES1, VPS51, STARD5, CAV1, OSBPL5, SLC22A24, LDLRAP1, RAB7A, MSR1, STARD4, APOM, GRAMD1A, APOA5, ARL8B, DCTN1, GRAMD1C, SYT7, CD36, VPS52, ABCA1, APOC1, LCAT, SOAT1, ABCG1, APOA1,
LIPC, RILP, LDLR, SCARB1, APOC3, CETP, VPS53, VAPB, LIPG
